Set: Thyroxine Measurement
Species: Homo sapiens
Database: Harmonizome dataset DisGeNET Gene-Phenotype Associations
Link: https://www.disgenet.org/browser/0/1/0/C0202231
Set type: phenotype
Association: gene-phenotype associations curated from genetic association studies
Measurement: genetic association by data aggregation from genome-wide association and other genetic association studies

Genes (18):
PSMF1, SLC22A9, EPHB2, SLCO1B1, LHX3, NUCKS1, LPCAT2, TMEM74B, STARD9, ACMSD, DIO1, USP3, ERBB4, NCOR1, DIO2, SLC17A4, MAPK12, GLIS3
